Human adenovirus 68 penton base protein III (gene: L2)
Homo sapiens, Enrichr library Virus-Host PPI P-HIPSTer 2020

Set type: human proteins that interact, or are predicted to interact, with a virus or viral protein
Resource: http://phipster.org/

Genes (16):
BAG3, BRCA1, ESR1, FN1, GRB2, ITGA4, NPM1, SFN, SRC, STAT3, YWHAB, YWHAE, YWHAG, YWHAH, YWHAQ, YWHAZ
